Organism: Homo sapiens
Source: Harmonizome dataset NURSA Protein Complexes
Set type: protein complex
Association: protein-protein complex associations by identification of protein in complex recovered using IP-MS
Measurement: protein complex by immuno-precipitation followed by mass spectrometry

Genes (186):
A2M, ACACA, ACAP2, ACTC1, ACTL6A, ALYREF, ARID2, C4B, CDC5L, CLTC, CLTCL1, CNOT1, CNOT10, CNOT12, CPSF6, DDB1, DDX17, DDX21, DDX46, DDX5, DDX50, DHX15, DHX9, DIDO1, DKC1,
DNAH2, DNAJA1, DOCK4, DSP, EEF1G, EFTUD2, EIF3I, EIF4A2, ELOA, EP400, EPRS1, EXOSC10, EXOSC6, EXOSC8, EXOSC9, FLNA, FMO1, GTF2I, GTF3C5, H1-1, H1-3, H2AC8, HCFC1, HDAC1, HIRA,
HNRNPA1, HNRNPAB, HNRNPC, HNRNPK, HNRNPM, HNRNPR, HNRNPU, HNRNPUL2, HSP90AA1, HSP90AB1, HSP90B1, HSPA1B, HSPA1L, HSPA5, HSPA6, HSPA8, HSPA9, HSPB1, HSPD1, ILF3, IQGAP1, KARS1, KIF23, KNOP1, KPNB1,
LARS1, LMNA, MARS1, MATR3, MDC1, MED15, MKI67, MRE11, MVP, NACC1, NCOR1, NDRG1, NFKB2, NOLC1, NOP2, NPM1, NUCLEOLIN, NUMA1, PARP1, PARP4, PBRM1, PCBP1, PCBP2, PLEKHH3, PLOD1,
PLOD3, POLR1G, PPIP5K2, PPP1CC, PRKDC, PRPF19, PRPF8, PUF60, PZP, RAB1B, RANBP2, RANGAP1, RARS1, RBMXL1, RFC1, RFC3, RIF1, RPL10A, RPL11, RPL18, RPL21, RPL24, RPL27, RPL28, RPL3,
RPL31, RPL4, RPL5, RPL6, RPL7, RPL7A, RPL8, RPLP0, RPLP1, RPLP2, RPP30, RPS19, RPS2, RPS27A, RPS3, RPS8, RRBP1, RUVBL2, RXRB, S100A7, S100A9, SAFB, SCAF11, SF3A1, SF3B1,
SF3B3, SF3B4, SIN3A, SLTM, SMARCA4, SMARCC1, SMARCC2, SMC2, SMC3, SNRNP200, SPTAN1, SPTBN1, SRP14, TARDBP, TBL3, TCOF1, TLK2, TOP1, TOP2A, TOP2B, TP53BP1, TPR, TPX2, TRIM21, TRIP13,
TUBA1B, TUBA3E, TUBB, U2AF1, U2AF2, UBE2Z, UBR5, VARS1, VIM, WIPI2, XPO1

Gene list: SC-48788 (FOXG1)
